Organism: Nakaseomyces glabratus CBS 138
Source: Gene Ontology annotations
Aspect: molecular function
Evidence codes: IEA electronic annotation

Genes annotated directly (1):
- CAGL0I04048g: enables, IEA

GO term: fructose 1,6-bisphosphate 1-phosphatase activity
Catalysis of the reaction: D-fructose 1,6-bisphosphate + H2O = D-fructose 6-phosphate + phosphate.
Identifier: GO:0042132
Parent terms: is a sugar-phosphatase activity
